regulation of catecholamine uptake involved in synaptic transmission
Homo sapiens, Harmonizome dataset GO Biological Process Annotations

Any process that modulates the frequency, rate or extent of the directed movement of catecholamine neurotransmitters into a neuron or glial cell. (Gene Ontology, GO_0051940)

Link: http://amigo.geneontology.org/amigo/term/GO:0051940
Set type: biological process
Association: gene-biological process associations from curated gene annotations
Measurement: association by literature curation

Genes (9):
ASPNAT, DRD1, DRD2, DRD3, DRD4, GDNF, RAB3B, SNCA, TOR1A
